Organism: Mus musculus
Source: Gene Ontology annotations
Aspect: molecular function
Evidence codes: IEA electronic annotation; IMP mutant phenotype; ISO sequence orthology; ISS sequence or structural similarity

Genes annotated directly (5):
- Ebp (EBP cholestenol delta-isomerase): enables, IMP (part of cholesterol biosynthetic process) PMID:32286791
- Eci1 (enoyl-Coenzyme A delta isomerase 1): enables, ISO
- Eci2 (enoyl-Coenzyme A delta isomerase 2): enables, ISO
- Eci3 (enoyl-Coenzyme A delta isomerase 3): enables, ISO
- Ehhadh (enoyl-Coenzyme A, hydratase/3-hydroxyacyl Coenzyme A dehydrogenase): enables, ISS; ISO; IEA

Further genes annotated to more specific terms (18):
Hsd3b2 Idi1 Hsd3b5 Mif Gsta1 Ech1 Echs1 Gsta3 Hsd3b1 Hsd3b9 Ebpl Hsd3b6 Idi2 Dct Gsta5 Gsta2 Hsd3b3 Hsd3b4

GO term: intramolecular oxidoreductase activity, transposing C=C bonds
Catalysis of an oxidation-reduction (redox) reaction in which the hydrogen donor and acceptor are the same molecule, one or more carbon-carbon double bonds in the molecule are rearranged, and no oxidized product appears.
Identifier: GO:0016863
Synonyms: intramolecular isomerase activity, transposing C=C bonds
Parent terms: is a intramolecular oxidoreductase activity
Child terms with annotated genes: C-8 sterol isomerase activity (1); delta(3)-delta(2)-enoyl-CoA isomerase activity (5); dopachrome isomerase activity (2); isopentenyl-diphosphate delta-isomerase activity (2); steroid Delta-isomerase activity (12); cholestenol delta-isomerase activity (2); delta(3,5)-delta(2,4)-dienoyl-CoA isomerase activity (1)
